UCAUACA
Homo sapiens, miEAA, miRBase Seed family mature

microRNAs (2):
- hsa-miR-485-3p
- hsa-miR-539-3p
